# cell aggregation

Organism: Candidozyma auris
Source: Gene Ontology annotations
Aspect: biological process
Evidence codes: IMP mutant phenotype

The clustering together and adhesion of initially separate cells to form an aggregate. Examples include the clustering of unicellular organisms or blood cells in suspension and the condensation of mesenchymal cells during cartilage formation.

Genes annotated directly (3):
- ACE2 (DNA-binding transcription factor): acts upstream of or within, IMP PMID:39475280
- ALS5: acts upstream of or within, IMP PMID:39455573
- SCF1: acts upstream of or within, IMP PMID:39455573

Further genes annotated to more specific terms (19):
- PLB3 (lysophospholipase)
- PGA26 (Pga26p)
- ALS4498
- SAP5
- KRE6
- IFF4
- HYR3
- IFF4109
- CSA1
- PGA7
- SNQ2 (ATP-binding cassette transporter)
- MDR1 (Mdr1p)
- RDC3
- B9J08_004477
- UME6
- YHD3
- PGA52 (Pga52p)
- HGC1 (cyclin)
- CDR1 (ATP-binding cassette multidrug transporter)

Identifier: GO:0098743
Parent terms: is a cellular process
Child terms with annotated genes: aggregation of unicellular organisms (21)
